# Distal urethral duplication

Organism: Homo sapiens
Source: Human Phenotype Ontology gene annotations

Genes with this phenotype in their diseases (1):
- GLI3 (GLI family zinc finger 3): Pallister-Hall syndrome (OMIM:146510)

Identifier: HP:0008706
Parent terms: is a Abnormality of the urethra
